# thiamine-containing compound metabolic process

Organism: Homo sapiens
Source: Gene Ontology annotations
Aspect: biological process
Evidence codes: IEA electronic annotation; TAS traceable author statement

The chemical reactions and pathways involving thiamine (vitamin B1), and compounds derived from it.

Genes annotated directly (4):
- SLC19A2 (solute carrier family 19 member 2): involved in, TAS; IEA
- SLC19A3 (solute carrier family 19 member 3): involved in, TAS
- SLC25A19 (solute carrier family 25 member 19): involved in, TAS; IEA
- THTPA (thiamine triphosphatase): involved in, IEA

Further genes annotated to more specific terms (3):
- ACP3 (acid phosphatase 3)
- TKTL1 (transketolase like 1)
- TPK1 (thiamin pyrophosphokinase 1)

Identifier: GO:0042723
Synonyms: thiamin and derivative metabolic process; thiamin and derivative metabolism; thiamin-containing compound metabolic process; thiamine and derivative metabolic process; thiamine and derivative metabolism; thiamine-containing compound metabolism
Parent terms: is a sulfur compound metabolic process; is a pyrimidine-containing compound metabolic process
Child terms with annotated genes: thiamine metabolic process (4); thiamine diphosphate metabolic process (5); thiamine-containing compound biosynthetic process (5)
